Transcription factor: RFX1 (regulatory factor X1)
Species: Homo sapiens
Database: ChEA3 tissue library, circulatory
Content: genes co-expressed with the factor in samples of this tissue

Co-expressed genes (300):
ZMIZ2, TMEM79, CIC, PIP5K1C, MED15, CASKIN2, DYRK1B, GGA3, PLXNB3, MINK1, PCGF2, MARK4, MBOAT7, GNB3, ULK1, ZBTB45, TTYH3, MAP2K7, ZDHHC8, DNAJC4, FIGNL2, DLG4, CDH24, NHSL3, ADAMTS7,
ENTREP3, SPPL2B, TMEM94, PRR12, ZNF358, SCX, CLDN15, VWCE, RNF44, ARHGAP23, WDR24, TSPAN11, HDAC10, FOXO6, MYPOP, PIDD1, ZNF865, TGFB1, XRCC1, SHANK3, CPSF1, RNF208, BCAM, ZNF219, LRFN3,
CARM1, ZDHHC1, CCDC159, MED25, FBRSL1, HDAC7, CNOT3, CAMTA2, SGSH, MTA1, BAHD1, ATXN2L, NHERF2, MLXIP, FAM171A2, CLEC4GP1, CMIP, REC8, TSC2, FAM167B, BBC3, MBD6, PLCD3, PXN, ANO8,
SLC26A11, HSPA12B, TBKBP1, SPHK2, ZNF575, ZBTB7A, ZNF524, DAB2IP, SLC25A6, TCF15, SELENON, PRR14, ATN1, SUFU, DUSP8P5, C20orf96, MATCAP1, FHIP2B, PACS2, CEL, WDTC1, GPR162, ZBTB12, TOX2, CLCN7,
CSNK1D, TOLLIP, LRCH4, INF2, MIF4GD, KCND1, RPL28, PRR29, CTXN1, SH3GL1, PNPLA6, EPN1, PSKH1, VPS9D1, DLGAP4, PTPN23, ORAI1, WIZ, RAB11FIP3, PRICKLE4, PPT2, KMT2B, NCKAP5L, ZNF513, ATAT1,
RAI1, PWWP2B, UQCRFS1P1, NFATC1, DNAJC30, TMEM259, CHKB-CPT1B, LTBP3, WFS1, SYMPK, SF3A2, C1orf226, SH2B1, CCDC97, MLLT1, TMEM150A, WBP2, ERF, MAPK7, DOK3, CCDC120, PCNX3, MXD4, COASY, TEPSIN,
TMEM184B, CBARP, RAD9A, NPRL3, ZNF628, SLC16A13, HES7, PNPLA2, RP11-274B21.3, MGRN1, HOXA4, CC2D1A, ZNF444, SLC12A9, CHERP, SLC25A35, ZNF467, RARA, USP21, CCDC85B, BAG6, PLTP, RNPEPL1, BICRA, SCAF1,
SAMD10, C17orf67, TSPAN9, ZSWIM9, AC009336.19, SLC45A3, ARAP3, RANBP10, ZNF710, NPDC1, NLGN2, SP2, PLXND1, ZNF574, FAAP100, SMARCA4, APLN, SAMD14, RAB11B, SIN3B, FIZ1, RP4-583P15.15, FCGRT, SETD1A, BCORL1,
MMP25, MEN1, SHC2, PTOV1, TRPV4, ZNF512B, LTB4R2, HSF1, HPCAL1, PLEKHG5, PRKAR1B, GRAMD1A, NKIRAS2, SAXO4, ZNF76, DOCK6, KAT2A, ANKRD13B, SLC9A1, IDUA, FHOD1, LRP5, FKRP, NDOR1, EHD2,
ZSWIM4, ZFHX2, ZNF580, SEMA3F, CTC-260F20.3, CPLX1, RAD23A, EFNA4, SCAMP4, LENG8, RGS11, BTBD2, FAM171A1, TNK2, OSBPL7, ATP6AP1, USP20, GPR173, PLEKHG4, FOXP4, ACTN4, NOS1AP, EVI5L, TLE3, HOXB4,
PRMT2IP, MICALL2, TRIM62, TRIM46, PLD3, FBXO10, NAA60, NBEAL2, NME3, RAVER1, JAG2, TACSTD2, FAM234A, AC129492.1, SGSM3, MON1B, CTD-2192J16.22, CTD-2550O8.5, PPP1R37, ZSWIM8, ZNF428, HOXA7, FBRS, ZNF142, MTSS2,
COL18A1, NUCB1, P3H3, MICALL1, PEAR1, ZNRF1, FSCN1, MFAP2, DMTN, ANAPC2, CACFD1, PRRC2A, MED24, PDLIM1, ZNF579, SPATC1L, TOR4A, ZNF775, MED16, PPP6R1, AHDC1, DENND4B, MVB12A, ADGRG1, CMTM1
